Organism: Homo sapiens
Source: Gene Ontology annotations
Aspect: biological process
Evidence codes: IEA electronic annotation; ISS sequence or structural similarity

Genes annotated directly (2):
- MESP1 (mesoderm posterior bHLH transcription factor 1): involved in, ISS; IEA
- NOTCH1 (notch receptor 1): involved in, ISS; IEA

Further genes annotated to more specific terms (3):
S1PR1 ADPRHL1 MIR195

GO term: growth involved in heart morphogenesis
Developmental growth that contributes to the shaping of the heart.
Identifier: GO:0003241
Parent terms: is a developmental growth involved in morphogenesis; part of heart morphogenesis; part of heart growth
Child terms with annotated genes: cardiac chamber ballooning (1); cardiac muscle tissue growth involved in heart morphogenesis (2)
